Gene set: Dopamine
Species: Homo sapiens
Database: Harmonizome dataset MW Enzyme Metabolite Associations
Description: Catechol in which the hydrogen at position 4 is substituted by a 2-aminoethyl group. (Chemical Entities of Biological Interest Ontology, CHEBI_18243)
Link: https://www.kegg.jp/entry/C03758
Set type: metabolite
Association: protein-metabolite associations from low-throughput or high-throughput metabolomics studies
Measurement: association by data aggregation

Genes (7):
- COMT (catechol-O-methyltransferase)
- MAOA (monoamine oxidase A)
- AOC3 (amine oxidase copper containing 3)
- TYR (tyrosinase)
- DDC (dopa decarboxylase)
- MAOB (monoamine oxidase B)
- DBH (dopamine beta-hydroxylase)
